Organism: Homo sapiens
Source: Harmonizome dataset NURSA Protein Complexes
Set type: protein complex
Association: protein-protein complex associations by identification of protein in complex recovered using IP-MS
Measurement: protein complex by immuno-precipitation followed by mass spectrometry

Genes (258):
IPO5, GTF2I, PGK1, SUPT16H, HNRNPH1, SMARCA4, RFC1, EXOSC2, WDR36, SEMA3G, SFPQ, RPLP1, NLN, ZBED5, HSPA5, DDX46, FTSJ3, CDC73, SYNCRIP, SPEN, HNRNPL, RPL29, RPS3, ENO3, AKAP8,
SMC1B, NONO, CSTA, RPS12, RPS5, UBTF, WDR70, ILF3, HNRNPU, HSPA1A, ARMC7, RPS19, DIDO1, HNRNPA3, TOP2B, NAT10, TAF9, PARP1, KCNAB3, RAD21, EXOSC4, USP39, H2BC17, PDS5A, KDM1A,
MYBBP1A, RPL8, STAG1, POLR2A, ZMYM3, SNRPB2, HNRNPF, PRDX2, SNRPA, YBX1, VARS1, DNAJC9, ANAPC1, BCLAF1, SNRPD2, CAPRIN1, FUS, ILF2, EEF1D, EFTUD2, ZNF148, VIM, RPLP2, RTRAF, ADAR,
RPS6, XRCC6, PRPF8, RPL35, HNRNPM, HNRNPK, DDX17, PGAM1, EEF1G, TUBB6, MBD1, HNRNPC, SYNRG, HSPA9, HNRNPR, G3BP2, SF3B2, FAM234B, RPL11, HNRNPAB, PRRC2A, HSP90AA1, S100A9, H2AC15, LMNA,
MCM3, EXOSC6, SAFB, TSR1, USP10, HNRNPA1, TCOF1, RPS16, RPS14, H1-2, HNRNPA1L2, SNRPA1, PWWP2A, PBRM1, STAG2, CDCA5, MTMR3, FAM27E2, RPS23, CTCFL, SMARCC1, RPS4Y1, TBL3, RAPGEF6, WDR3,
TOP2A, CHMP3, SART1, XRCC1, RPL26, KPNA2, SNRNP200, SENP3, GTPBP4, RBM14, SMAD7, HNRNPH3, SMC1A, G3BP1, NOL4L, RBM47, SNRPD1, IFI16, NASP, CSNK2A1, RPS18, IGF2BP1, HNRNPA2B1, RPS2, CHD4,
DHX9, RPLP0, PSPC1, HEATR5B, MTREX, HNRNPA0, HSPA6, MDN1, RFC4, RPL21, CDC5L, SMARCA1, RBMX, NPM1, RPS17, KHDRBS1, EXOSC9, PTBP1, SPTY2D1, PRPF6, H1-10, UTP18, DDX3X, WAPL, UPF1,
CHTOP, PWP2, IRF2BP2, SNW1, RFC2, TOP1, PNN, HSP90AB1, RPS8, DDX27, DDX24, SMARCA5, HNRNPH2, CLSPN, PYM1, RFC3, EXOSC10, RBM39, RBM25, TCF25, EIF4A1, PDS5B, ARID2, SNPH, RPS13,
RPL7A, TEX10, ALYREF, TARDBP, IGF2BP3, HSPA8, PRDX1, CHMP2A, MCM6, SCAF4, SF3B3, BHLHE40, TIMELESS, ADGRL2, DUS3L, GTF3C2, TAF10, DDX21, CCDC93, NUMA1, GINS4, RPL13, SRSF7, FIP1L1, RSBN1L,
RPS3A, RPS15, RPL12, HNRNPD, DDX5, HDAC2, H4C5, ADD3, LNPEP, PELP1, BAZ1B, SF3B1, EEF1B2P3, SUGP1, AP2B1, HSPA1L, SBSN, SF3A3, HNRNPUL2, LAS1L, NOLC1, SF3A1, RPL19, RPL10A, ELAVL1,
HTATSF1, NOP2, HSPB1, SMC3, PRKDC, SF3A2, AFTPH, MATR3

Gene list: a-CLSPN (CLSPN)
